Curated Gene Ontology annotations of one organism
Evidence codes: ISS sequence or structural similarity

mitochondrial inner membrane (cellular component, GO:0005743)
- MT-CYB (Cytochrome b): located in, ISS

Organism: Aspidites melanocephalus
